# PMC6547541-13059 2019 1713 MOESM2 ESM.xlsx-PageRank UP-Unnamed 16

Organism: Homo sapiens
Source: Enrichr library Rummagene signatures
Set type: gene sets mined from supplementary tables of open-access papers
Resource: https://rummagene.com/

Labelled up (131):
CCNQ, CELF3, COL3A1, CREB3, CTSH, DBP, DDR2, DLL4, DUSP26, EAPP, EDNRB, ELOB, ENG, F2R, FGF7, FOXP2, FZD8, GMNN, GRB7, HAND2, HAX1, HEY1, HIVEP3, HLF, HLX,
HNF4G, HSF2, HSPA5, HYAL2, INS, INSM1, KLF9, LARP1, LDB2, LGALS9, LGALS9B, LGALS9C, LSM7, MAP2K5, MAPK8IP1, MAPRE3, MEF2C, MEIS3, MEIS3P1, MEIS3P2, MLXIPL, MTPAP, MYT1, NANOS1, NCK2,
NDN, NDUFA13, NEUROD1, NGDN, NGF, NKX2-2, NOVA1, NPAS3, NPM1, NR0B1, NR6A1, NRARP, NUP93, OSR2, PAX6, PCBP3, PF4, PF4V1, PFDN5, PHB2, PHF1, PHGDH, PIK3R2, POLR1C, POLR2I,
POU2F3, PPP1CA, PRKACA, PRKD1, PRR16, PSMB5, PSMC2, PSME1, PTGIS, RAB26, RFX8, RGMA, RIPPLY2, RORB, RPS6KA5, SERPINE2, SLC38A3, SLIT3, SNAI2, SOX12, SRF, SSBP3, SSBP4, STK40, SUSD4,
TAF9, TAGLN3, TBL1X, TBL1Y, TCEAL1, TCF21, TCF24, TCF7, TEAD3, THRSP, TLE2, TLR4, TMSB4X, TRIM6, TRIP6, TSHZ1, TSPYL2, TWIST1, TXK, TXN, USP2, VGLL3, VWC2L, YBX1, ZCCHC12,
ZCCHC18, ZFHX4, ZFP36L2, ZNF394, ZNF414, ZNF688

Study: PMC6547541
